Organism: Homo sapiens
Source: singleCellBase
Tissue: Pancreas

Markers, PMID 33212097 (9):
COL4A1 COL4A2 COL5A2 COL6A3 DCN LAMA2 LAMB1 NEGR1 SPARCL1

Cell type: Stellate cells, Pancreas
Subtypes: Activated stellate cells
Papers: Single-Nucleus and In Situ RNA-Sequencing Reveal Cell Topographies in the Human Pancreas
